regulation of beta-glucan biosynthetic process
Candidozyma auris, Gene Ontology annotations

Any process that modulates the frequency, rate or extent of the chemical reactions and pathways relusting in the formation of beta-glucans.

Identifier: GO:0032951
Synonyms: regulation of beta-glucan anabolism; regulation of beta-glucan biosynthesis; regulation of beta-glucan formation; regulation of beta-glucan synthesis
Parent terms: is a regulation of glucan biosynthetic process; is a regulation of beta-glucan metabolic process
Regulates: regulates beta-glucan biosynthetic process
Child terms with annotated genes: regulation of (1->3)-beta-D-glucan biosynthetic process (4); regulation of fungal-type cell wall beta-glucan biosynthetic process (2)
Aspect: biological process
Evidence codes: IEA electronic annotation

Genes annotated directly (1):
- B9J08_000269: acts upstream of or within, IEA

Further genes annotated to more specific terms (4):
B9J08_000288, B9J08_000473, B9J08_000510, RHO1
